# Psychoses, Drug

Organism: Homo sapiens
Source: DisGeNET, curated associations
Class: Mental or Behavioral Dysfunction

Associated genes (21):
- SLC6A3 (solute carrier family 6 member 3): score 0.31; CTD; 1 papers
- ADORA2A (adenosine A2a receptor): score 0.30; CTD; 1 papers
- AKT1 (AKT serine/threonine kinase 1): score 0.30; CTD; 1 papers
- CALR (calreticulin): score 0.30; PSYGENET; 1 papers
- CAMK2B (calcium/calmodulin dependent protein kinase II beta): score 0.30; CTD; 1 papers
- ACE (angiotensin I converting enzyme): score 0.30; CTD; 1 papers
- ESR1 (estrogen receptor 1): score 0.30; CTD; 1 papers
- GCLM (glutamate-cysteine ligase modifier subunit): score 0.30; PSYGENET; 1 papers
- GRM2 (glutamate metabotropic receptor 2): score 0.30; CTD; 1 papers
- GSTP1 (glutathione S-transferase pi 1): score 0.30; CTD; 1 papers
- HTR1A (5-hydroxytryptamine receptor 1A): score 0.30; CTD; 1 papers
- HTR6 (5-hydroxytryptamine receptor 6): score 0.30; CTD; 1 papers
- NPY1R (neuropeptide Y receptor Y1): score 0.30; CTD; 1 papers
- OPRM1 (opioid receptor mu 1): score 0.30; CTD; 1 papers
- PHB1 (prohibitin 1): score 0.30; CTD; 1 papers
- SNCA (synuclein alpha): score 0.30; CTD; 1 papers
- SOD2 (superoxide dismutase 2): score 0.30; CTD; 1 papers
- RGS9 (regulator of G protein signaling 9): score 0.30; CTD; 1 papers
- PICK1 (protein interacting with PRKCA 1): score 0.30; CTD; 1 papers
- HPGDS (hematopoietic prostaglandin D synthase): score 0.30; PSYGENET; 1 papers
- DTNBP1 (dystrobrevin binding protein 1): score 0.30; PSYGENET; 1 papers

UMLS: C0033937
